Organism: Homo sapiens
Source: miEAA, miRTarBase mature

microRNAs (34):
hsa-miR-1237-5p, hsa-miR-1238-5p, hsa-miR-1296-3p, hsa-miR-1587, hsa-miR-296-3p, hsa-miR-328-5p, hsa-miR-339-5p, hsa-miR-3620-5p, hsa-miR-378g, hsa-miR-3937, hsa-miR-4429, hsa-miR-4447, hsa-miR-4472, hsa-miR-4481, hsa-miR-4488, hsa-miR-4492, hsa-miR-4498, hsa-miR-4505, hsa-miR-4656, hsa-miR-4675, hsa-miR-4697-5p, hsa-miR-4741, hsa-miR-4745-5p, hsa-miR-4758-5p, hsa-miR-5001-5p,
hsa-miR-505-3p, hsa-miR-5787, hsa-miR-6795-5p, hsa-miR-6829-5p, hsa-miR-6885-5p, hsa-miR-6887-5p, hsa-miR-7109-5p, hsa-miR-762, hsa-miR-8077

microRNA set: MAP1S
